Organism: Mus musculus
Source: Alliance of Genome Resources disease annotations
Evidence codes: IEA electronic annotation; TAS traceable author statement

Associated genes (3):
- Msh2 (mutS homolog 2): implicated via orthology, IEA based on MSH2 (Hsa)
- Mlh1 (mutL homolog 1): implicated via orthology, IEA based on MLH1 (Hsa)
- Fhit (fragile histidine triad gene): implicated, TAS (Fhit<tm1Hbn>) PMID:10758156

Disease: Muir-Torre syndrome
A Lynch syndrome that is characterized by a propensity to develop cancers of the gastrointestinal tract, genitourinary tract, and skin that has material basis in mutations in DNA mismatch repair genes.
Identifier: DOID:0050465
Synonyms: CUTANEOUS SEBACEOUS NEOPLASMS AND KERATOACANTHOMAS, MULTIPLE, WITH GASTROINTESTINAL AND OTHER CARCINOMAS; MRTES; Muir-Torré syndrome
Parent terms: is a hereditary nonpolyposis colorectal cancer type 2; is a sebaceous gland neoplasm; is a Genetic Skin Diseases
